Organism: Homo sapiens
Source: Harmonizome dataset GeneSigDB Published Gene Signatures
Set type: PubMedID
Association: gene-PubMedID associations by PubMedID of publication reporting gene signature
Measurement: association by data aggregation

Genes (124):
ADGRF5, ADGRL2, ALDH1A1, ALDOC, APOE, APP, AQP1, ARF4, ARHGAP29, BEX4, BGN, C9orf152, CASP12, CAT, CCDC136, CCND3, CDC14B, CDK18, CDKN1C, CLCA1, COL16A1, COL4A1, COL4A2, COQ8A, CPA3,
CTTN, DDX39A, DIAPH1, DLG3, DSP, EFNA1, EHD3, EPB41, ESAM, EZH1, FAM171B, FAM89B, FCGRT, FGFR3, FHL1, FKBP9, FOXA3, FSTL1, GATA1, GATA2, GDF3, GHR, GJB5, GNB5, GOLGA1,
GRB10, GSR, HACD4, HOXA5, HS6ST1, IFT88, ILDR1, IRF6, JAM3, KRT8, LEO1, LOC100652824, LOC728392, LTBP3, MAGED2, MAGEE1, MCMDC2, MDH1, MEG3, MLLT3, MLYCD, NDN, NDRG2, NDRG4, NOL4L,
NPHP1, NUPR1, P2RX1, PACS1, PACSIN2, PBX1, PBX3, PDZK1IP1, PLP1, PLXDC2, POLB, POMC, PRDM16, PRNP, PRXL2A, PTGS1, RAB27B, RALB, REC8, RFNG, RHOF, RHOJ, RNF208, RPS29, SDC2,
SELENOI, SIAH2, SLAMF1, SLC52A3, SLC6A15, SNAP23, SNRPN, SOCS2, SORD, SRGAP3, SULT1A1, TCAF1, TEK, TGM2, TNK2, TRAF1, TRIM62, TRPC6, TSC22D3, UBA7, VWF, WFDC2, YTHDF2, ZBTB7B

Set: 16151515-TableS2
Study: PMID:16151515
Link: http://genesigdb.org/genesigdb/signaturedetail.jsp?signatureId=16151515-TableS2
